Organism: Homo sapiens
Source: Harmonizome dataset Pathway Commons Protein-Protein Interactions
Set type: interacting protein
Association: protein-protein associations from low-throughput or high-throughput protein-protein interaction data
Measurement: association by data aggregation

Genes (2):
- CORT (cortistatin)
- GHRL (ghrelin and obestatin prepropeptide)

Gene set: GHSR
growth hormone secretagogue receptor. This gene encodes a member of the G-protein coupled receptor family. The encoded protein may play a role in energy homeostasis and regulation of body weight. Two identified transcript variants are expressed in several tissues and are evolutionary conserved in fish and swine. One transcript, 1a, excises an intron and encodes the functional protein; this protein is the receptor for the Ghrelin ligand and defines a neuroendocrine pathway for growth hormone release. The second transcript (1b) retains the intron and does not function as a receptor for Ghrelin; however, it may function to attenuate activity of isoform 1a. Mutations in this gene are associated with autosomal idiopathic short stature.[provided by RefSeq, Apr 2010] (NCBI Entrez Gene Database, 2693)
Link: http://www.ncbi.nlm.nih.gov/gene/2693
